Organism: Homo sapiens
Source: KEA3, prePPI library
Content: binding partners predicted by PrePPI

Interacting proteins (502):
CCNA2, RPS6KA3, GNAI2, SRPK1, SGK1, PRKCB, CDK7, NUAK2, SPOPL, SRP9, PRKCZ, ZMYND8, CTNNB1, CDK12, MATK, PAK1, VPS50, NINL, SMAD3, NOTCH2, SPAST, BCLAF1, CDK13, YWHAB, ZDHHC17,
HTATSF1, SNX2, PRKAR2B, KPNA1, CDK1, STK32C, ERN2, SNX6, EGFR, TRIM28, RIPK2, PTBP3, MAP2K3, ACVR1, GIT2, TARS1, TESK2, RAF1, AKT1, TESK1, FEM1C, ARRB1, PRPF40A, LAMTOR3, G3BP2,
CCNT2, CALU, ULK2, NCK1, NIM1K, KIF5B, YES1, SYK, RPS6KA4, CSNK1A1L, PRKCH, PPM1A, RPS6KB2, ABL1, RPS6KA1, PRKAB1, CSNK2A3, MARK4, EPHA4, TKT, ILK, MAPKAPK3, MAP3K13, PDPK1, ASB8,
PKN2, PAK5, TRAF6, TRAF2, TRIB2, MARK2, CCNC, PSKH2, MAP3K12, EZR, PIK3CA, STK24, RBBP4, CSNK1A1, MAPKAPK5, PSMD10, PLK2, FRK, MAPK9, SEC24A, UHMK1, TRIB1, EFCAB7, WEE1, CDK5R1,
CDK11B, FBXO6, TGFBR2, LRRK2, PRKD3, SCYL3, PIK3CB, LIMK1, CETN2, OXSR1, PPP1R12A, STK3, CUL4B, TANC2, RAPGEF2, CCNB1, PPFIA1, PTPN12, TGFBR1, BARD1, CUL2, HNRNPK, ATM, MASTL, C10orf88,
FER, STK25, KRCC1, IRAK1, ULK1, DNAJC13, NEK8, BUB1B, KPNA4, CCNE1, NEK7, TRIB3, RAD21, CCNG2, SOS2, PAK2, YWHAE, ANKRD50, CSNK1D, NRBP1, TAOK3, ANKRD49, HSPA4, TAB2, DYRK2,
FYN, SH3GLB1, PPM1B, CSNK1G3, COPS2, CSNK1E, ITCH, KSR2, CCNT1, PAK4, STAM2, PCBP2, ITGA4, RPS6KC1, MARK3, PRKG1, GTF2B, COX17, ROCK1, DCLK1, VRK1, MELK, VCP, SRPK2, NEK3,
MAP4K2, NOTCH1, RNASEL, PRKCQ, HIPK1, CCND1, PDCD6IP, GRB2, CSE1L, PTK2B, MAP3K20, PAICS, PKN1, DAPK3, GSK3A, PPFIA4, ITK, MYLK, EIF2AK2, CHUK, ALYREF, MAP2K4, MSN, STK38L, UBE2K,
STK17A, ASAP1, REPS1, CSNK2A1, USP7, CDK17, NRBP2, WASHC2A, CUL3, CDK10, AURKA, MAP3K1, PAN3, MAPK6, TSSK1B, GNAI3, DCLK2, GTSE1, CHEK2, GSK3B, KSR1, SIK3, XPO1, PBK, RYK,
SNRK, PLS3, YWHAG, TNKS2, NUS1, MARK1, YWHAQ, TMEM17, ELAVL1, DENND1B, ANKRD10, MIB1, HECTD1, HAPSTR1, IKBKE, CCNY, PPP2CA, PRKCD, YWHAZ, CHEK1, MYO3B, GNAQ, DLG1, CAMK1, EIF2S1,
STRAP, TASOR2, CDC5L, MAP4K3, CNTROB, HDAC2, PRP4K, MATR3, SLC25A24, LIMK2, MAP3K8, PTK2, PHKG2, CDK4, MAP3K7, IQGAP1, DNAJA1, CDK6, TLK1, MAP3K4, RAD23B, TBK1, JAK1, DYRK1A, MAP3K11,
SPEN, MAP3K10, ATR, MDM2, MAPK3, TEC, KIDINS220, SCYL1, MAPKAPK2, RPS6KB1, MAP3K3, MAP4K5, SHC1, BRCA1, GRK5, GOLGA4, CDC42BPA, CCNG1, LYPLA1, PCMT1, RSF1, RANBP2, STK17B, CDC50A, LATS1,
CAMKK2, PKN3, CUL4A, ANKFY1, GRK2, PPFIA3, TLK2, FRS2, CCNK, DDX3X, PRKG2, ANKRD13C, MAP3K5, BMPR2, GNB1, HNRNPA2B1, TMTC3, CDK5, MAK, SIK2, PTPN11, PRKCI, ANKMY2, ANKIB1, EP300,
BRAF, DVL1, CDKL2, CSNK2A2, IPO7, CUL1, TSSK6, SNW1, SUMO1, EPHA2, PLK4, MAGOH, STK11, ANKRD17, EIF2AK3, TALDO1, NFKB1, CLK1, PSMD1, PRKACB, CAMKK1, SOS1, CAMK2A, RIOK3, CILK1,
MED13, SIRT1, PIAS1, CRK, CAMK2D, PXK, MAP2K2, CAND1, RIPK3, ESR1, CLINT1, MAP3K21, TAOK1, PIK3R4, AGGF1, MAP3K2, HSPA8, NOP56, RB1, PSEN1, CREB1, GABPB1, ANKRA2, ANKRD28, NEK4,
NRK, TSSK2, HIPK3, LYN, PSMD4, STK39, GNA13, AAK1, EIF4A3, STK35, GTF3A, RHOA, CASK, MAPK14, ADAM10, STK32B, NEK2, SOX2, YWHAH, ROCK2, SOD1, SPTAN1, STAT1, CCND2, BMX,
STAT3, CAB39, ESYT2, SMAD1, NEK11, PRKD1, PRKCE, CDK8, NEK9, DHX9, CTSD, HSPA5, MAP3K14, BMPR1B, SLK, MAP4K1, ABI1, LRRK1, DAPK2, MAP2K7, CDK9, MAP4K4, MAST1, JAK2, EIF2AK1,
PPP4R3B, WNK2, PRKDC, KALRN, PPP1R2, RIOK1, NLK, CIT, CDK14, SIK1, DAPK1, ATP1B1, HSP90AB1, CCND3, CDK2, GIN1, CRKL, MAP2K1, SRC, STK26, ZFYVE9, COPB1, NUAK1, ABL2, PRKAR2A,
MYLK2, TBCK, IKBKB, PKMYT1, RIOK2, ARRB2, NTRK1, VRK2, HDAC1, PPP1CC, CCDC186, FEM1B, TNIK, FZD5, STK4, MAST4, VARS1, APP, PRKCA, GLS, PLK1, HACE1, SUMO2, HSP90AA1, AKT3,
PRKACA, SGK3, ACVR1C, ANKRD12, MAPK8IP3, CLTC, IRAK4, IBTK, CBL, AHCTF1, CSNK1G1, ACAP2, PRKAA1, MAPK8, HIPK2, TRIO, MAPK1, MINK1, RIPK1, MAPRE1, CDK11A, STK38, GAB2, BCCIP, PRKAR1B,
ACVR2A, LATS2

Kinase: SCYL2 (SCY1 like pseudokinase 2)
